Gene list: CSNK2A1
Organism: Homo sapiens
Source: Harmonizome dataset KEA Substrates of Kinases
Set type: kinase
Association: substrate-kinase associations from low-throughput or high-throughput phosphoproteomics data
Measurement: association by data aggregation
casein kinase 2, alpha 1 polypeptide. Casein kinase II is a serine/threonine protein kinase that phosphorylates acidic proteins such as casein. It is involved in various cellular processes, including cell cycle control, apoptosis, and circadian rhythm. The kinase exists as a tetramer and is composed of an alpha, an alpha-prime, and two beta subunits. The alpha subunits contain the catalytic activity while the beta subunits undergo autophosphorylation. The protein encoded by this gene represents the alpha subunit. While this gene is found on chromosome 20, a related transcribed pseudogene is found on chromosome 11. Three transcript variants encoding two different proteins have been found for this gene. [provided by RefSeq, Jul 2014] (NCBI Entrez Gene Database, 1457)
Link: http://www.ncbi.nlm.nih.gov/gene/1457

Genes (507):
ERH, PRICKLE2, TFPI, AMPH, EIF4B, ARID4A, SNAI1, NR3C1, EIF2S2, GAP43, CAPZA1, VAMP4, DDX42, PSEN2, PSIP1, MYO18A, WWOX, MFAP1, TERF1, PPAN, TRA2A, SLC3A2, EIF5B, SNN, OSR1,
CASP2, GTF2F2, ATL1, HIF1A, CLTB, ABCC1, RTN2, WAPL, STN1, IP6K2, HTATSF1, PPP1R1B, NPM1, PAM, STIP1, UTP18, DDX24, YY1, SF3A1, ARRB2, SRRM2, CORO1C, BRD3, GEMIN5, CREB1,
RPL22L1, HHEX, SLC4A1AP, CNOT12, HOXB6, RIGI, RGS19, BIRC5, PDX1, IGSF9B, RPLP0, TJP2, NME1, CLNS1A, SPIB, PIP4K2A, TP53BP1, INSR, PER2, DAXX, SLBP, ATAD2, HSPH1, RAD51, ERCC3,
PPP1R2, BAZ1B, XRCC4, NR1H3, OGA, ESR1, MDC1, GADD45GIP1, BCAM, VTN, RRAD, TARDBP, GMNN, ACIN1, SRPK1, ATF1, VPS72, CDC37, HUWE1, MAX, C1R, RANGAP1, MYCN, HDAC3, PGR,
HMOX2, GPI, SFN, TOP2A, TMEM200A, CTNNA2, PPARG, MS4A1, AHCYL1, BAD, MEF2C, HDAC2, RELA, ACACA, PTPN1, DMBT1, STX1A, ABCF1, SMN1, IRF3, G3BP1, HNRNPA1, CAV1, NEK3, STARD3NL,
AVEN, TCF7L2, MRE11, YWHAQ, CALM1, XK, RNPS1, MYBL2, CSNK2B, MYBL1, SMARCA2, SV2A, UBE2R2, USP7, FGA, SETDB1, TYMS, PDCD5, SUZ12, MYL12B, CHD4, SP1, IFI16, AIP, GCFC2,
RPS6KB1, CALM2, VHL, MYC, STARD10, ITIH2, LEMD3, IGF2R, WAS, APEX1, IKZF1, CDC34, ITCH, HIRIP3, RNMT, PTEN, RAD50, KDM1A, TGS1, MARCKSL1, IRF2BPL, LPXN, XRN2, TSPY1, PPP1R8,
CTNNB1, PDIA6, GGA1, FTH1, CANX, ADRB2, SMC4, PIK3R1, PPM1A, RANBP2, PACSIN1, DKC1, DPF2, EIF2B5, MARCKS, CASP9, LEF1, KIF2A, ABCA1, MUSK, TP53, PML, RPLP2, MAP1A, PTMA,
RPA2, NCF1, CLIP1, NOLC1, CLASRP, PTGES3, RAD9A, TNF, NCOR2, JUN, CREM, CUX1, CD5, HMGA1, ARHGAP21, ATXN3, FPR1, CARD9, SIT1, PARG, EPB41L2, CACNA1A, CLN3, ANAPC5, MME,
ODC1, STAMBP, PHF10, EHD2, VDR, TAF3, ILF3, EGR1, SF3B2, CDKN1A, PKD2, TEP1, NFATC1, IL16, DDX41, SETD2, RAD1, CPSF2, FANCD2, XRCC1, KANK2, MAP1S, EXOSC9, BSN, SLC9A5,
EGFR, AP3D1, FMR1, SHANK2, U2AF2, SLC18A2, PARD6A, EPB41L3, CBX5, RPS6KA4, RPS6KA5, CD74, MYH2, MGP, FURIN, SCAF11, HES6, HDAC1, PRP4K, TBC1D2, HNRNPC, GTF2A1L, ATRX, LRRC7, COL17A1,
MYB, AKT1, DLGAP1, CDH1, MAPK14, FAF1, CDK11A, PDCL3, DCTN2, UBA1, TNFAIP1, ANP32B, STC2, SAT1, CDC25C, MYF5, GABRR1, CASQ2, CDC42EP3, KIR3DL1, HNRNPK, CAV2, RNF20, SMARCA4, PWP1,
HMGN1, PLD1, CDKN1B, MAZ, MDM2, CTDP1, SLITRK1, MAPK1, OAZ2, HCLS1, TRIM16, THOC2, REXO1, RNF7, PGRMC1, FOSB, IGFBP1, CFTR, CDC16, SUB1, CDC27, SIRT1, PIGR, POLR2F, MACF1,
NCOA2, MYBPC3, EIF4EBP1, TFAP2A, IGFBP3, PIN4, SNCA, RTN1, MAPK6, OCLN, TMPO, EEF1D, SPP1, HSF1, GTF2A1, NFKB1, MCM3, CLASP2, RPS5, AFDN, PAX3, SHOX, APP, CDCA7, ARHGAP35,
TLE1, NFRKB, F11R, EPN2, SRRM1, CDC25B, CPSF1, M6PR, DDIT3, DMTN, CCNH, PDCL, C9orf78, THRAP3, DDX21, CSNK2A1, PIAS1, AKAP12, NFKBIB, CTNNA3, PURB, PEA15, BTAF1, BIK, TOP2B,
NUCLEOLIN, GTF2F1, SLK, CDH10, SEPTIN2, L1CAM, NAF1, CUX2, PCM1, SNRNP200, PRKCZ, NCAPH, KIF1C, STMN1, CDK1, PTPRC, EIF5, MSH6, UBA2, ANAPC4, ESPL1, NEFL, STAT1, CALM3, PNISR,
F5, APOE, FNBP4, RBM8A, NPHP1, CCR5, NKX2-5, WEE1, TCOF1, HSP90AA1, XRCC6, WASF2, ANAPC1, SPI1, BMAL1, NFKBIA, CABP1, SMARCAD1, ITSN1, MYH10, PPP1R3A, CBX1, DMD, EPB41L1, MCM2,
SRF, LGALS3, CRYBA1, SERPINF1, EIF3B, NAP1L4, TXN, TLE3, PRPF40A, TCF4, RFC1, PPP6R3, KCND2, HSP90AB1, HOXB7, HMGA2, EME1, GYS1, MYH9, ACE, GAL, SPTBN1, ANP32A, ARNT, SSB,
SSRP1, CEP41, ATN1, BCR, LIG1, BID, HACD3, CLUH, PRKCE, TWIST1, RRN3, PSMA3, BCLAF1, KLF1, CHRAC1, GTF3C1, PDAP1, CTNNA1, ARID3A, DCLK1, MAP2K1, MEF2A, FKBP4, ASCL1, TH,
AQP4, PRPF3, LUZP1, EEF1B2, SUDS3, SUPT5H, IRS1, THRA, SMC3, CAV3, AFTPH, NF2, PACS1, DLG1, SPTAN1, VIPAS39, OSBP, NOL3, ASIC3, CHRM2, C3, GIT1, DLGAP2, SLC4A1, UBXN7,
BRCA1, GMFB, MAPK9, TELO2, ROCK2, MAP1B, TOP1
